inositol hexakisphosphate 1-kinase activity
Schizosaccharomyces pombe, Gene Ontology annotations

Catalysis of the reaction: 1D-myo-inositol hexakisphosphate + ATP = 1-diphospho-1D-myo-inositol 2,3,4,5,6-pentakisphosphate + ADP.

Identifier: GO:0052723
Parent terms: is a inositol hexakisphosphate kinase activity
Aspect: molecular function
Evidence codes: IDA direct assay; IEA electronic annotation; ISS sequence or structural similarity

Genes annotated directly (1):
- asp1 (inositol hexakisphosphate kinase/inositol pyrophosphate synthase): enables, IDA PMID:35536002; ISS; IEA
